# CREB3L3 (cAMP responsive element binding protein 3 like 3)

Organism: Homo sapiens
Source: ChEA3, GTEx co-expression library
Content: the 300 genes whose expression follows the factor's most closely across GTEx samples

Co-expressed genes (300):
TM4SF5, SERPINA10, C4BPB, LBP, ITIH3, SLC13A5, ORM2, APOB, CPN1, DHODH, CRP, C8B, FGA, FGG, FGB, LRG1, APCS, C8G, FGL1, CPN2, HPX, NR1H4, MST1, ASGR2, C8A,
ORM1, ASGR1, MASP2, SLC17A2, SAA4, SERPINF2, C9, C4BPA, ITIH4, DECR2, PLGLB2, LINC01909, F2, VTN, CPB2, THPO, RIPPLY1, TFR2, ATF5, CP, ITIH1, HP, INHBC, PLA2G12B, GC,
GOLT1A, LINC02037, C2, CFB, HABP2, KHK, ITIH4-AS1, C5, SERPINA1, SERPINA6, INHBE, SLC27A2, APOH, CFHR2, A1BG, APOF, PPP2R1B, SEPHS2, GCKR, TMEM176A, F9, SERPINA7, AMDHD1, CYP8B1, AMBP,
SERPINC1, CYP4F11, ABCB4, SLC5A6, CPS1, SAA2, SMLR1, ASL, SERPINA11, CFHR3, CFHR5, CFHR4, LINC01370, ABCC2, PLG, HSD17B2, TMEM176B, CA5A, CFHR1, APOA2, A1CF, CFI, ANGPTL3, SLC25A47, TTC38,
SAA1, UGT2B4, DNAJC22, STEAP3, SLC28A1, MTTP, PON3, ITIH2, ANG, GLTPD2, LEAP2, ACMSD, ALDH8A1, CYP2E1, NAT2, SLC17A9, KNG1, TTPA, SHFL, MAT1A, HPD, TM4SF4, HAMP, TDO2, AGXT,
ABCG8, DEPDC7, ST6GAL1, APOA5, CYP2D6, HPR, LINC02027, OIT3, CYP4F2, F12, PROC, XYLB, COLEC10, F7, SLC38A4, FBP1, KMO, GCGR, APOC2, NPC1L1, FCN2, PLGLA, HSD17B6, SDS, HGD,
ALB, HNF1A, CYP2C18, EXOC3L4, G6PC1, ABCC6, MTHFS, HAO1, HNF4A, NAGS, EVA1A, CYP4F3, APOC3, SAA3P, HISLA, PRAP1, SDSL, HSD3B7, AHSG, GCHFR, AGXT2, F11, ABCG5, SPRYD4, SHMT1,
TMEM82, LINC02428, APOM, SLC22A9, AGT, LINC02128, HSD11B1, EPO, C6, HRG, ACTR3C, LINC00574, SLC27A5, RPRD1B, SLCO1B1, ENPP7, PAH, HPN, PON1, CLDN2, ACOT4, MBL2, KDM8, AGMO, SLC35C1,
SLC25A13, SCP2, NR1I2, PTGR1, AFMID, LIPC, APOC1, MLXIPL, GLDC, SERPIND1, PC, SEC16B, HMGCL, AKR1C4, PIPOX, AZGP1P1, GGCX, IGFALS, ABCB11, PROX1, SLC2A2, SLC51A, LINC01847, CYP27A1, DPYS,
ACOT12, RAB17, IGSF23, LPA, RBP4, SHBG, SGK2, RDH16, CES1, MIP, APOC4, GCH1, SLC22A1, FUOM, SLC37A4, CLEC4M, MTARC2, LINC01554, NUGGC, C4A, EFNA2, C3P1, CYP2C9, TIGD2, SLC23A1,
TMEM220, GLYATL1, BAAT, PCK1, SLC16A13, APOA1, KLKB1, HULC, ARG1, F5, CYB5A, LINC01831, SNORD3H, MOGAT2, TNFSF14, LINC01558, DMRTA1, HAL, ALDH4A1, EFNA1, ACY1, PCSK9, F10, SLC35D1, STEAP3-AS1,
TAT, TMEM53, NR1I3, ACSM2B, GMNC, PCK2, TTC39C, PBLD, NADK2, MIA2, UGT1A1, SLC1A1, RIDA, ABCC6P1, OTC, LINC01564, GLYCTK, F13B, ACSM5, SLC46A3, TMEM220-AS1, ZC3H13, ANKS4B, MIR621, LINC00939
